microRNA set: mir-542
Species: Rattus norvegicus
Database: miEAA, miRBase Family precursor

microRNAs (3):
rno-mir-542-1 rno-mir-542-2 rno-mir-542-3
